microRNA set: mitotic metaphase plate congression (GO:0007080)
Species: Mus musculus
Database: miEAA, GO Annotations indirect mature

microRNAs (21):
mmu-miR-340-5p, mmu-miR-544-5p, mmu-miR-124-3p, mmu-miR-362-3p, mmu-miR-425-5p, mmu-miR-30e-5p, mmu-miR-15a-5p, mmu-miR-301b-3p, mmu-miR-329-3p, mmu-miR-17-5p, mmu-miR-1264-3p, mmu-miR-362-5p, mmu-miR-26a-5p, mmu-miR-1958, mmu-miR-199a-5p, mmu-miR-125b-5p, mmu-miR-5134-5p, mmu-miR-335-3p, mmu-miR-3069-5p, mmu-miR-142a-5p, mmu-miR-466i-3p
